Organism: Mus musculus
Source: miEAA, miRTarBase mature

microRNAs (1):
- mmu-miR-1264-3p

microRNA set: Ppip5k1
